PD226787
Homo sapiens, Probes & Drugs

Targets (8):
- ALDH1A1 (aldehyde dehydrogenase 1 family member A1): biochemical pActivity 4.55
- AMPC: biochemical pActivity 5.75
- HPGD (15-hydroxyprostaglandin dehydrogenase): biochemical pActivity 4.5
- HSD17B10 (hydroxysteroid 17-beta dehydrogenase 10): biochemical pActivity 4.7
- IMPA1 (inositol monophosphatase 1): biochemical pActivity 5.1
- KDM4E (lysine demethylase 4E): biochemical pActivity 4.85
- MAPK1 (mitogen-activated protein kinase 1): biochemical pActivity 4.4
- MAPT (microtubule associated protein tau): biochemical pActivity 6.65
